# GOMF_ACTIVE_TRANSMEMBRANE_TRANSPORTER_ACTIVITY

Organism: Homo sapiens
Source: MSigDB 2026.2.Hs, GO molecular function

active transmembrane transporter activity

Members (429):
ATP6V0D1, SLC39A14, SLC2A9, SLC8A3, NDUFB2, ATP6V1B2, SLC18A2, SLC60A2, ATP6V0B, MCU, SLC25A13, SLC9B1, TCIRG1, ABCB10, ABCB11, SLC9A2, ABCC2, NDUFS8, ABCG1, MFSD12, SLC37A2, SLC23A1, SLC38A4, RALBP1, NDUFB3,
SLC12A2, SLC9A5, NDUFC1, SLC17A3, SLC28A2, SLC11A2, SLCO2A1, NDUFA9, SLC4A5, ATP4A, ATP2A3, SLC8A2, SLC38A7, CLCN7, ATP1A2, SLC38A5, ABCC8, SLC6A4, MT-ND6, SLC38A3, SLC16A7, SLC12A7, SLC36A3, ATP2A2, SLC9C2,
SLC13A3, SLCO1B3, SLC4A4, SLC12A6, ATP13A1, LETM1, ABCB8, SLC35D2, SLC29A4, ATP6V0C, SLC17A6, NDUFA1, SLC39A5, SLC6A15, SLC6A19, SLC35B1, SLC25A1, SLC10A1, ABCA10, ABCC5, SLC6A6, SLC5A3, UQCRH, ABCD4, SLC35H1,
SLC24A5, SLC39A6, CYB561, MT-ND2, SLC1A5, ABCC10, SLC25A5, CLCN4, SLC7A9, SLC12A5, CTNS, ATP6V1B1, SLC9A7, ABCA8, MTCO2P12, ABCG4, SLC26A1, SLC6A7, ABCG8, ATP5F1B, SLC17A2, ABCA4, NDUFA2, SLC35D1, SLC22A6,
KCNJ11, SLCO5A1, SLC35A1, ADAMTS8, ABCC12, SLC16A10, ATP6V1C1, COX7A1, SLC25A42, SLC12A8, SLC46A2, SLC17A5, CDH17, SLC46A1, SLC10A2, NDUFS2, SLC25A11, SLC36A1, COX7A2L, SLCO3A1, SLC4A9, ATP6V1G1, SLC18B1, SLC9B2, SLC9A4,
ATP6V1G2, ANKH, SLC4A2, SLCO4C1, SLC1A6, SLCO1B3-SLCO1B7, SLC25A31, COX4I1, SLCO6A1, CLCN6, SLC26A11, SLC11A1, NDUFA5, MT-ND5, SLC45A3, SLC30A9, SLC25A24, SLC35E1, SLC4A10, CYB561A3, SLC9C1, NNT, SLC39A8, SLC47A1, SLC19A1,
CYBRD1, SLC25A26, ABCB6, SLC25A23, SLC25A25, ATP12A, SLC9B1P1, SPNS1, ATP2C1, SLC5A2, TMEM65, MT-CO1, SLC1A1, NDUFB7, SLC23A2, SLCO2B1, SLC4A3, NDUFA3, SLC25A14, SLC13A1, SLC24A2, NDUFB1, SLC22A9, NDUFA7, GHITM,
SLC45A1, SLC45A4, SLC35E2A, SLC6A11, SLC35E3, SLC39A10, ABCD1, ABCA6, SLC22A2, SLC18A1, SLC34A2, ABCA2, SLC26A5, SLC5A12, SLC9A3, SLC22A4, ATP1A1, SLCO1B1, SLC7A6, ABCC11, COX6B1, SLCO1C1, SLC26A2, SLC17A1, CHP1,
SLC17A8, CYB561D2, SLC38A1, SLC12A9, SLC25A30, SLC13A2, SLC7A5, CYB561D1, SLC8A1, NDUFB4, SLC4A11, ABCG2, UQCR10, SLC35D3, SLC25A29, NDUFS3, ATP13A3, SLC15A3, SLC30A10, ATP6V1F, TAP2, SLC24A4, ATP6V1H, CLCN5, SLC6A1,
SLC9A8, ATP6V1E2, ATP1A4, MT-CO3, ATP13A4, SLC41A3, NDUFA6, ABCG5, ATP6V0D2, ATP2B4, SLC5A10, SLC45A2, SURF1, ATP2B1, SLC29A3, ATP6V0E1, SLC6A20, SLC1A7, SLC18A3, SLC6A3, SLC22A7, ABCC1, SLC25A10, SLC1A3, SLC22A11,
SLC25A15, SLC36A2, ATP6V1A, NDUFB9, SLC25A41, SLC9A9, SLC12A1, SLC9D1, ATP6V1G3, SLC6A12, SLC39A12, ATP1A3, SLC13A5, SLC4A7, SLC25A18, ABCB5, SLC10A5, ATP13A5, ABCB7, SLC15A1, NDUFB8, SLC22A3, SLC1A2, COX5B, NDUFV1,
SLC12A3, NDUFA12, ABCB4, SLC16A3, SLC5A9, ATP7B, SLC5A1, ABCA12, SLC26A7, SLC20A1, SLC15A4, SLC35E2B, ATP2A1, SLC2A13, SLC37A1, SLC2A4, SLC4A1, NDUFA8, SLC5A6, SLC17A4, SLCO4A1, KCNJ8, ABCD2, SLC17A7, ATP8A1,
SLC6A13, NDUFB6, SLC22A8, ABCC3, CYC1, SLCO1A2, SLC47A2, TAP1, SLC7A11, SLC6A5, SLC6A14, SLC16A2, ABCC6, SLC9A6, MT-ND4, NDUFC2, ATP6V0A2, ATP2B2, SLC6A8, ABCC9, ATP7A, XPR1, ATP2C2, SLC9A1, SLC25A12,
COXFA4, TMEM94, SLC22A1, ABCD3, SLC25A22, ATP6V1C2, ATP6V0E2, SLC7A8, SLC34A1, ATP6V0A4, ABCC4, SLC8B1, SLCO1B7, ATP1B1, SLC34A3, SLC25A4, ABCA1, SLC6A17, SLC30A1, SLC5A8, MFSD2A, ATP13A2, SLC38A2, LMBRD1, SLC30A2,
ATP6V0A1, SLC4A8, SLC26A6, SLC6A18, ABCA5, MT-CYB, SLC5A5, SLC39A4, NDUFS1, ABCA13, SLC26A8, UQCRFS1, ABCB9, NDUFB5, SLC5A7, SLC10A3, NDUFS7, SLC15A2, NDUFS5, SLC10A6, SLC20A2, ATP2B3, UQCRFS1P1, NDUFV3, SLC16A12,
SLC35C1, ATP6V1D, SLC12A4, SLC24A3, MT-ND4L, MT-ND1, SLC35E4, SLC29A1, SLC6A2, SLC28A3, SLC25A6, ABCA7, MT-CO2, SLC35D4, SLC32A1, SLC37A4, SLC16A1, COX8A, ABCB1, ABCA3, NDUFA10, COX5A, ATP6V1E1, SLC13A4, SLC25A20,
SLC17A9, SLC30A8, SLC24A1, SLC5A11, SLC30A5, SLC26A3, NDUFV2, NDUFS6, CFTR, SLC6A9, NDUFS4, UQCRC1, SLC1A4, ATP4B, SLC26A9, MFSD1, MFSD2B, ABCA9, SLC41A1, COX7B, UCP2, SLC28A1, SLC26A4, SLC25A3, NDUFB10,
SLC2A10, CLCN3, SLC6A16, MT-ND3

Exact source: GO:0022804
